# LIMK2 (LIM domain kinase 2)

Organism: Homo sapiens
Source: KEA3, PhosphoNetworks.rawKSI library
Content: substrates found on protein microarrays (PhosphoNetworks)

Substrates (48):
PLCD4 SFMBT1 MAPK8 STK16 THOC3 FGR ZHX1 CSNK1G2 TOX CSRP3 WDR45B HLCS NUAK1 CLASRP LUZP1 GPATCH2 CDKL3 RPS6KA2 EXOSC7 MAP2K7 NOL7 GNA12 TRIP13 PAWR NEK8
BMX MLX PLK1 ULK2 CCM2 ACTL6B CRK PTK2B BARX1 DNASE1L3 TBC1D10B AGER MYRF AGFG2 PRKCD DGCR8 NEUROD1 ACVR2B DDX19B ZNF398 FAM110D RSBN1 RAG2
